# RNA splicing, via transesterification reactions

Organism: Drosophila melanogaster
Source: Gene Ontology annotations
Aspect: biological process
Evidence codes: IEA electronic annotation; IMP mutant phenotype; ISS sequence or structural similarity

Splicing of RNA via a series of two transesterification reactions.

Genes annotated directly (4):
- fl(2)d (female lethal d): involved in, IMP PMID:10101174
- CG3436 (uncharacterized protein): involved in, IEA
- vir (virilizer): involved in, IMP PMID:10101174
- ldbr (lariat debranching enzyme): involved in, ISS

Further genes annotated to more specific terms (253):
abs, Acn, Aptx, Ars2, B52, barc, BCAS2, beag, Brr2, bru1, bru2, bru3, btz, Bug22, Bx42, c12.1, cactin, Caper, caz, Cbp20, Cbp80, Cdc27, Cdc2rk, Cdc5, CG10077,
CG10324, CG10333, CG10418, CG10466, CG10907, CG10948, CG11586, CG11808, CG11964, CG12204, CG12320, CG12343, CG13625, CG14443, CG14641, CG15084, CG15747, CG1622, CG1677, CG16865, CG17168, CG17187, CG17266, CG17764, CG17768,
CG1896, CG1965, CG2021, CG2685, CG2931, CG30122, CG31368, CG31922, CG3198, CG3225, CG3294, CG34313, CG34334, CG4119, CG42724, CG4291, CG44249, CG4849, CG4887, CG4896, CG4935, CG5641, CG5808, CG5877, CG5986,
CG6015, CG6066, CG6179, CG6209, CG6610, CG6674, CG6686, CG6695, CG7102, CG7483, CG7544, CG7564, CG7741, CG7747, CG7907, CG7974, CG8435, CG8565, CG8833, CG9213, CG9344, CG9667, crn, Cwc25, cyp33,
Cypl, Dhx15, Dim1, ecd, Es2, exu, fand, Gem2, Gem3, Gem4b, Gem4c, Glos, Hel25E, hfp, hoip, holn1, Hsc70-4, icln, Imp, kin17, l(1)10Bb, l(2)37Cb, lark, lost, LS2,
LSm3, LSm7, mago, mahe, mdlc, Mfap1, Moca-cyp, Mtr4, ncm, Neos, nito, noi, nonA, obe, pAbp, Pabp2, pea, Pep, Phf5a, Pnn, PQBP1, Prp16, Prp18, Prp19, Prp3,
Prp31, Prp38, Prp39, Prp40, Prp4k, Prp5, Prp6, Prp8, ps, qkr58E-1, qkr58E-2, Rbp1, Rbp1-like, Ref1, REG, rig, Rm62, Rnp4F, RnpS1, Rox8, Secp43, SF1, SF2, Sf3a1, Sf3a2,
Sf3b1, Sf3b2, Sf3b3, Sf3b5, Sf3b6, sip1, Slu7, SmB, SmD1, SmD2, SmD3, SmE, SmF, Smn, Smu1, snf, snRNA:U11, snRNA:U12, snRNA:U1:21D, snRNA:U1:82Eb, snRNA:U1:95Ca, snRNA:U1:95Cb, snRNA:U1:95Cc, snRNA:U2:14B, snRNA:U2:34ABa,
snRNA:U2:34ABb, snRNA:U2:34ABc, snRNA:U2:38ABa, snRNA:U2:38ABb, snRNA:U4:25F, snRNA:U4:38AB, snRNA:U4:39B, snRNA:U4atac, snRNA:U5:14B, snRNA:U5:23D, snRNA:U5:34A, snRNA:U5:35D, snRNA:U5:38ABa, snRNA:U5:38ABb, snRNA:U5:63BC, snRNA:U6:96Aa, snRNA:U6:96Ab, snRNA:U6:96Ac, snRNA:U6atac, snRNP-U1-70K, snRNP-U1-C, SNRPG, Spf30, Spf45, Spx,
sqd, Srp54, SRPK, Srpk79D, Srrm1, Srrm234, su(w[a]), Sxl, Syp, Tango4, tbrd-1, tra, tra2, tsu, U2A, U2af38, U2af50, U4-U6-60K, ubl, Usp39, Veneno, wmd, x16, ymp, yps,
Ythdc1, ytr, Zn72D

Identifier: GO:0000375
Parent terms: is a RNA splicing
Child terms with annotated genes: RNA splicing, via transesterification reactions with bulged adenosine as nucleophile (255)
